Hottentotta judaicus: curated Gene Ontology annotations
Source: UniProt-GOA
Evidence codes: EXP inferred from experiment; IDA direct assay; ISS sequence or structural similarity

calcium channel regulator activity (molecular function, GO:0005246)
- P83405 (Potassium channel toxin alpha-KTx 9.6): enables, IDA PMID:15067003
- P83406 (Potassium channel toxin alpha-KTx 9.7): enables, IDA PMID:15067003

toxin activity (molecular function, GO:0090729)
- P83405: enables, IDA PMID:15067003
- P83406: enables, IDA PMID:15067003; enables, ISS PMID:15067003

extracellular region (cellular component, GO:0005576)
- P83405: located in, IDA PMID:15067003
- P83406: located in, IDA PMID:15067003
- P0DQN8 (Delta-buthitoxin-Hj1a): located in, EXP PMID:32259093
- P0DQN9 (Delta-buthitoxin-Hj2a): located in, EXP PMID:32259093
- P56637 (Beta-insect excitatory toxin Bj-xtrIT): located in, EXP PMID:10026198

venom-mediated perturbation of calcium channel activity (biological process, GO:0044472)
- P83405: involved in, IDA PMID:15067003
- P83406: involved in, IDA PMID:15067003
